Organism: Drosophila melanogaster
Source: Gene Ontology annotations
Aspect: molecular function
Evidence codes: IBA biological aspect of ancestor; IDA direct assay; IEA electronic annotation

Genes annotated directly (4):
- DAT (Dopamine transporter): enables, IEA
- Ent3 (Equilibrative nucleoside transporter 3): enables, IBA
- SerT (Serotonin transporter): enables, IDA PMID:11125028
- Vmat: enables, IDA PMID:15849736

Further genes annotated to more specific terms (2):
- prt (portabella)
- VAChT (Vesicular acetylcholine transporter)

GO term: monoamine transmembrane transporter activity
Enables the transfer of monoamines, organic compounds that contain one amino group that is connected to an aromatic ring by an ethylene group (-CH2-CH2-), from one side of a membrane to the other.
Identifier: GO:0008504
Parent terms: is a active transmembrane transporter activity
Child terms with annotated genes: dopamine:sodium symporter activity (1); serotonin:sodium:chloride symporter activity (3); monoamine:proton antiporter activity (3)
